potassium:proton antiporter activity
Candida albicans SC5314, Gene Ontology annotations

Enables the transfer of a solute or solutes from one side of a membrane to the other according to the reaction: K+(in) + H+(out) = K+(out) + H+(in).

Identifier: GO:0015386
Synonyms: potassium:hydrogen antiporter activity
Parent terms: is a solute:potassium antiporter activity; is a metal cation:proton antiporter activity
Aspect: molecular function
Evidence codes: IBA biological aspect of ancestor; IDA direct assay; IGI genetic interaction; IMP mutant phenotype

Genes annotated directly (2):
- CNH1 (Cnh1p): enables, IGI with SGD:S000002445, SGD:S000002447, SGD:S000004128, SGD:S000002446 PMID:11522287; IDA PMID:11382758; IMP PMID:17660424; IBA
- NHX1 (bifunctional K:H/Na:H antiporter): enables, IBA
